TfIIA-L (Transcription factor IIA L) (part 2 of 3)
Drosophila melanogaster, GTRD 18.06

Method: at least one ChIP-seq meta-cluster of the factor in the promoter, -1000 to +100 bp from the transcription start site

Bound genes, continued:
Wdfy2 Hip1 Ube3a bru2 Ice2 CG44000 aru CG6574 fbl prg CG7101 Vha36-1 GstD1 porin Cyt-c1 ppl Haspin Rack1 esc CG9467 Dis3 Rab21 CNBP CG11601 CR43727
Men-b E(bx) Alg1 puml CG14715 Tmtc1 Bacc smid Kmn1 AdipoR Max CG2691 CG4570 FBgn0032906 IKKbeta mRpS23 Surf6 ko COX5B CG32280 IFT52 CG13928 Dbp45A asRNA:CR45142 Cht8
Srp68 ebi Daxx CG17508 Jon25Bi CG4424 CG31126 CG18213 CG9067 TRAM CG9890 Cdk2 GAPcenA ND-ACP Tom70 CG12375 vri Sas10 CG8132 CG4572 Ets96B CG32625 Mocs2A CG33639 CG10405
DCP1 CG17712 Syn1 CG9922 lncRNA:CR44842 BthD Tmem43 Top3beta Hap40 Ten-m Set8 CG10348 scrib Jupiter Pif1 VhaAC39-1 cin CG9733 CG5835 CG34163 Spn27A dsx-c73A asRNA:CR44019 ND-51 Vha55
Uch-L5 RIOK1 CG2993 betaCOP CG12547 crim CG15643 CG11883 Mrp5 CG9951 tRNA:His-GTG-1-2 Dpck CG3902 lncRNA:CR44727 CG8004 trio Tsp42Eg CG7988 YL-1 Ilk mth CG8468 eIF4H1 Arc1 CG1572
CG42340 Rbp1-like FBgn0267727 CCT2 lncRNA:CR45165 mRpL33 mir-11182 CheB93a miple2 Dap160 Sec3 tgo CG8031 TfIIEalpha emp vih Pex10 CG4174 FBgn0264741 Nrx-IV Elp6 asRNA:CR45126 CG11035 FeCH Buffy
Chc snoRNA:Psi28S-2949 lncRNA:CR46336 sqz sqd CG45086 FBgn0261014 CG8568 snRNP-U1-C Khc subdued TTLL4B CG45100 CG6330 CG9338 AIF Mi-2 axo sced FBgn0035416 B4 Glut4EF asRNA:CR44892 Rrp5 CG3918
Gprk2 CG30094 CG9240 disco CG34408 CG5276 dgt6 CG7227 qkr58E-3 CG45544 CG9018 Synd H15 tRNA:Leu-CAA-2-3 Panx twi Nca lncRNA:CR45805 CG4945 GM130 dpa CG1542 me31B Sbds egr
CG8460 CG32554 lncRNA:CR43808 jdp Psa CG13018 asRNA:CR45132 Prx4 lncRNA:CR43907 CG6583 CG7142 chico Coq5 CG5886 CG5235 CG33169 CG4619 CG43155 PMP34 spz CG14695 mRpL30 fry RpS20 CG2614
snoRNA:Me18S-C1968 CG9776 pzg ida ana3 CG6178 CG4596 asRNA:CR43243 CG3430 CG8673 park rictor spdi Ssadh nonC Cep135 tei CG13117 Hmgcl Uhg5 TAF1B asRNA:CR42871 Ufd4 Chro Gp93
DCP2 CG31807 Xpc IBIN Usp30 CG42741 CG10214 Syx5 CG5116 CG31635 PCID2 ash2 FBgn0028336 Tango14 AP-2mu ihog CG9578 CG7632 CG34353 Rab2 Nt5b SK Mst85C Letm1 CG10543
tsu lncRNA:CR44994 CG14664 FBgn0261381 ND-23 CycH CG5888 Sgt l(2)gd1 Grip163 CG5447 Atg2 cpx CG11333 Ae2 CG16790 Spn77Bb IntS10 sol CG8405 CG11095 snoRNA:Me18S-C1096 Sam-S Spt CG17019
CG31917 CG1492 ewg CG14194 endos lok lncRNA:CR44507 CtIP CG8187 Hpf1 FBgn0038639 loco lncRNA:CR45681 drosha CG13220 PH4alphaEFB Ptpa wcd UQCR-6.4 CG12016 Vps36 CG31650 PIG-Z Rpp30 lncRNA:CR44999
COX5A HmgD Pka-R2 pippin Ldh sstn elB Gug BtbVII CG9257 CG11263 CG3626 COX7AL FER tRNA:Lys-TTT-1-1 Pop5 Eip78C CG4074 AP-1-2beta Arp10 CG13124 Kaz pes yem CG3534
CG6770 GILT3 gol pre-mod(mdg4)-AE hob Targ3 Pcif1 velo lncRNA:CR45018 CG14805 Usp32 CG10660 Glyp Pask GatC CG14621 Ctns CG10395 asRNA:CR45121 snoRNA:MeU6-A47 Cypl CG10581 CG13609 stai ush
snoRNA:Me28S-A2113 Atac2 RpLP0-like strat CG7564 mir-4949 mRpL27 lncRNA:CR44741 CG15083 Ank2 wech metro CG4953 side-II Spn42Dc Fibp CG14230 Oli mir-986 CG10738 ArfGAP1 CG12081 Jheh2 hry Trpgamma
S6KL ago ex CG5003 Dh31-R CCHa2 mid CycT Myd88 ND-13B CR18217 CG9643 Hcs snoRNA:Or-CD11c CG11294 lncRNA:CR44889 ACXD lncRNA:CR43650 Argk1 Mfap1 Fak unc-4 CG2201 a10 CG43954
SMC5 scat Larp4B Srx dmpd Ide lncRNA:CR45660 Mob4 snoRNA:Psi28S-2444 Alh CG3225 Ced-12 Ser CG3823 CG8778 CG30059 CG9948 CG11699 kek1 car CG3698 CR40190 snRNA:U12 EMC7 Calr
elgi Rif1 Nipped-A Unc-76 Polr3I Irp-1A Edem2 Ets21C mthl10 O-fut1 CG31550 CG7824 CG11779 Lkb1 CG33090 ABCB7 Tep3 mir-ban Atu RpL8 dbr CG3744 mir-4918 LanA abo
FBgn0267912 LanB1 CG33969 CG1602 Arp53D CG13073 CG18749 alien REG boi asRNA:CR45479 RfC3 CG31140 z wgn CG42740 Ac76E JMJD5 rau PIG-K Efr AIMP1 CG17230 mys Pex12
mRF1 C1GalTA MED24 PGRP-LF CG15093 CG10621 CG5767 PIG-M chb CG11537 Exn Pof CG6231 IFT20 Myc ken CG5104 lncRNA:CR43148 CG13204 Ahcy IPIP beat-IIIc Mvd sqh CG3163
Atg18b PIG-O CG9213 mRpS9 Naa60 nmdyn-D7 CG12236 CG11403 Brr2 FBgn0037636 lncRNA:CR32582 uno CG9471 ND-MLRQ ImpL2 CG30344 Prp5 CG1598 lqfR mRpL34 RpS27A Gapvd1 CG31457 Nse1 RPA1
CG17124 ND-MNLL Adck5 CG1307 chrb Tbh CG15717 CG3857 asRNA:CR45108 bin3 CG14609 sicily CG34308 EMC2A Dhx15 asrij CG3408 PolZ2 NiPp1 pug CG8545 CG1677 ena Cog2 Rab26
shd Bem46 FBgn0040237 plu rgn CG13760 CG7341 Taf13 jing CG15317 fh CG15443 ro Naxd CG34417 toy CG4049 Ptp10D su(r) CG43845 FBgn0266526 CG14545 lncRNA:CR45187 CG6761 CG7810
repo MFS17 Josd Tis11 caps Cul4 Nmd3 CG30161 CG10669 CG30394 Gsc Pex11c Hrs CR45033 Usp47 CG6959 CG7006 Taf12 Jheh1 Mtch Snx16 CG8089 CG6511 Tsen2 Gart
CG4991 mir-995 dap CG11151 CG10565 Epp CG11608 okr CG1824 HINT1 Pex2 CG13766 lncRNA:CR44667 Br140 CG5721 Tgs1 ScsbetaG CG4098 CG18528 EMC4 CG6179 l(3)psg2 Atox1 rtet CG9945
Vps26 CG5262 Naa15-16 Ube4A bcd CAHbeta CG32547 dachs Cdep Nop56 Rad60 Hil Pp1-87B mRpS7 MrgBP dsd eEFSec CG7997 CG2129 CG42709 Spn42Db Tap42 MAN1 Treh Srlp
myo Paip1 lds FBgn0259704 AP-1mu bys tmod Ubc6 polo CG2059 MED16 CG8738 CG15098 Pur-alpha Drp1 Son mam Fpps CG6409 CG15812 shep Snx21 MTPAP whd CG16888
CG1074 Polr3H Pi3K59F CG7202 Abcd1 CG10055 CG1737 rdx lncRNA:CR44904 Mkp3 mts RpL28 CG11808 Trmt6 Asph CG31388 imd CG43190 CG4036 CG42788 lncRNA:CR46075 CG9328 CG4733 CG2519 jp
htk Ctu2 CG12567 CG14907 form3 mir-14 mt:tRNA:Ser-TGA snRNA:U2:34ABc Rpt6R snRNA:U4:39B CG5946 CG44242 vers Syx18 CG9915 snoRNA:Me18S-G1620 Polr3B Nhe3 tRNA:Ile-AAT-1-6 Ptpmeg Mco4 CG3907 CG7872 BTBD9 CG18418
wls GstE3 Trf2 CG42568 Maf1 CG13895 Spc105R Fit2 CaBP1 CG11696 Chd1 CG30156 tin Ip259 wol CG2865 CG8093 mRpS34 CG8010 asRNA:CR45623 CG8389 Nup98-96 Gtpx nito Cmpk
CG14229 Snap24 CG32537 CG7120 Ehbp1 Coq4 CG11593 Ance RfC4 Vps20 CG42564 cid CG42497 tkv lncRNA:CR45820 CG34200 Camp luna SH3PX1 Pfrx CG15213 Eno lncRNA:CR43459 snz Ocrl
FucT6 CG7326 Pgk mld Glys CG11777 CdGAPr mei-P22 snoRNA:291 CG13868 CG6693 eIF2D UQCR-C2 mtSSB CG14777 Spt3 brat CG16985 CG12849 TTLL4A snoRNA:U14:30Ea CG11771 asRNA:CR44375 Dyrk2 asRNA:CR45162
crq CG11906 yata lncRNA:CR44759 CG5292 NetA CAP Es2 snoRNA:Me18S-C419 mad2 Mer Vsx1 Task7 PolQ pre-mod(mdg4)-W arr CG11970 feo CG16903 CG5355 Ndae1 AP-2alpha CG11980 CG2321 CG8679
VhaPPA1-1 Fmr1 Spt-I dgrn CG33177 CG5823 CG40191 Bap170 Polr2K Sqor Aldh LysB asRNA:CR45133 Hel25E Stat92E schlank Ranbp16 CLS tRNA:iMet-CAT-1-5 Dyrk3 Rev1 CG12155 CG5916 Vm32E ps
Sirt7 ImpE3 Ndc80 Meics alpha-Catr NijA XNP lncRNA:CR44127 Slmap CG42240 Tak1 CG15822 Mnat9 Sox102F snoRNA:Psi18S-640a Hr3 Ubi-p5E tna CG7483 E(spl)m2-BFM CG16865 CG41378 krz GstO2 CG32112
gdl CG8728 asRNA:CR45928 CG7791 CG2310 CG7220 CG31075 eas CG30392 MYPT-75D pths Naglu CG8209 scrt CG31510 CG17127 be nonA-l CG17841 CG31759 lncRNA:CR44172 Sap130 Dpm3 CG4511 Nadk2
Nup93-2 tay CG43867 Dr lncRNA:CR44763 Ts Gcn2 CG43317 kay meigo CG9801 UQCR-Q cmb nmo Esyt2 Eglp4 Kr-h1 Rnp4F Ten-a CG7655 ppk5 Orc6 aralar1 CG9030 Fgop2
MBD-like CG45089 CG7945 CG8323 RpS19b scny bam CG42526 GalT1 tacc ND-24 ap Unc50 Ccz1 RhoGAP93B Las mthl7 snRNA:U2:14B Rpp21 FBgn0086047 CG17343 mbc Poc1 CG14220 dve
CG6040 CG8620 FBgn0033356 Ras85D Cand1 Blos3 Zip48C CG5245 sno CG14630 Drep4 MESR6 nub viaf CG4914 Hsp22 CG3434 CG6602 Phs RpL37A CG7800 FRG1 CG1344 CG34404 CG34228
spn-F Cul6 CG46280 cal1 lncRNA:CR45251 CG10802 CG5850 Graf Pcyt1 Impbeta11 Art1 CG33144 Bub3 CG32100 Tpst CHMP2B CG6310 Rab9 tai Npc1a PolA1 thoc6 salr Chi Con
lmgB vig CG15715 CG3704 Rpt6 Psf3 RpL37-1 CG32473 Fadd CG7369 Ranbp21 Hat1 Hmr snoRNA:Me18S-A1061 Mct1 mahj fwe CG42832 Smg6 alpha-Est1 SF2 CG5715 CG17648 CG5800 CG18262
FBgn0037645 CG15484 Nup75 CG10417 Kaz1-ORFB AP-1gamma CG8159 CG10353 CG6962 Hmt-1 l(1)G0004 CG13850 CG43886 CG42324 CR18166 lncRNA:CR45517 MtnD SkpA stj HIP FBgn0264816 Sec31 Bet5 CG14543 IFT43
CG18428 CG8206 Ptp99A klg TBPH Lst8 His-Psi:CR31615 SdhC eIF5 Fer1HCH GCC185 chk Pop1 shams IntS1 CG16711 Polr2L Uxt Krn CG14641 Tango11 Sara snoRNA:Me18S-A469 CG17068 CG13148
DENR lncRNA:CR44938 Art4 MagR mrn CG14667 Mat1 Lst fand Rpe ND-SGDH mfrn kri exex srp lncRNA:CR44032 Cpr CG30020 CG4679 Kdm3 CG8326 nod su(f) CG31111 kibra
upd2 Snap25 COX4 Mdh1 CG11089 PolZ1 Lrp4 Tfb4 CG31922 D19B CG34001 otp ATPsynF CG7065 Opbp mtsh Ak2 Agpat3 Myt1 psq FoxK btz CG12768 ZnT63C Rpn6
CG16972 CG9662 Stt3A dsx Pgd Grip mbl Xe7 Usp8 Lpt CG34250 MED8 asRNA:CR11538 sturkopf Mcm5 CG10435 RfC38 hpRNA:CR18854 lncRNA:CR45531 CG12402 Mocs1 Klp67A grau CR43142 amon
CG6204 GILT1 PI31 CG7246 spn-E wge blanks CG13097 cpb asRNA:CR46048 SREBP beta4GalT7 RASSF8 tyf Polr2I CG34370 CG1172 CG1951 vap CG3638 Orc3 scra lncRNA:CR45196 CG9304 Duba
E23 FBgn0265434 Gasz ATPCL CG11596 snRNA:U5:38ABa ens snoRNA:U3:54Ab Eh Torsin Ppt1 tyn Alg7 PPP1R15 Pgant3 lncRNA:CR42861 CG5021 CG13096 CG43346 Esp CG12134 aurA ChLD3 Sfxn2 Lamtor5
SCCRO Prp8 Dmtn Fsn CG32500 gfzf CG15514 CG7149 CG10177 CG2017 snoRNA:Me18S-G1952 mir-4974 Stam swi2 CG13005 snoRNA:Me18S-U1356b Chsy lncRNA:CR44415 DPCoAC CG10555 wds mRpS14 Axs kis CG32095
CG12379 CG17754 asRNA:CR46097 FBgn0035707 SmD3 Cyt-b5 Dhps Mcm10 Sk2 Cul2 klar Dlip2 mt:tRNA:Tyr-GTA lncRNA:CR41257 side-V Hr38 Zdhhc8 lncRNA:CR45640 cmet Mcr CG2021 vig2 Ephrin Odj CG4896
Prosalpha7 skd Adk3 rdog Hyccin CG14408 Tmem18 asl CG4686 CG3437 CG15922 CG32099 Acf CG10465 CG10984 sncRNA:204 CG6674 scaRNA:MeU5-C46 Cyp6a22 mew CG34039 Mkrn1 CG2889 CG1620 Catsup
14-3-3epsilon Ykt6 CG4297 lncRNA:CR46006 SppL HDAC4 smp-30 E(spl)mbeta-HLH CG12511 snRNA:U5:23D Gbs-70E BI-1 Ddrgk1 CG13373 CG10338 CG4975 PGAP2 SmB grp CG12219 Eaf6 alpha-Man-Ia awd ND-30 snoRNA:Psi18S-176
NHP2 CG12010 CG10286 roq Cpsf100 Sod1 tal-3A EloC CG13994 Cdc7 CG15536 AsnS CG7133 GlcAT-S CstF64 Nhe2 CG31368 lncRNA:CR45400 fwd disp bug CR15345 PGRP-LB asRNA:CR43683 mst
CG1523 Mo25 CG5541 CG10365 CG8642 Col4a1 CG43072 CG13506 edl rgr asRNA:CR43964 Roc2 fy MICU1 nan CG6465 RpL18 fz CG8520 Rcc1 lncRNA:CR44068 Svil PolE1 RFeSP inaF-D
Rint1 ocm lama Polr1E Cont Cap-H2 nanos CG5861 RpL29 tRNA:Val-CAC-1-1 Polr2C fidipidine CG8353 Dek FBgn0266441 bgm Mos TMEM216 Tcs3 pre-mod(mdg4)-G Tbcb snoRNA:Or-aca2 pit CG14721 CG46315
NimC3 Mtap Tfb1 Syx17 CG2225 Hmt4-20 Brd7-9 Taf11 Rpt5 su(w[a]) Trpm nSMase CG7745 CG4768 CG15892 Irbp CG9344 norpA ReepB Dys Fkbp39 lncRNA:CR43900 CG14478 Prp6 CG15011
snf Egfr Pfdn5 RhoGAP100F Echs1 alpha-Man-Ib SdhA E2f2 Brd8 Scgalpha tral CG10418 CG10948 uri ND-AGGG mRpL11 CG42613 Rrp42 Fign Tim17b1 CG10737 Uhg3 TfIIFbeta SMC2 Polr3K
lncRNA:CR43837 snoRNA:Edc3-a CG10324 asRNA:CR44982 Ggamma1 CG32425 lncRNA:CR43144 CG42561 CG9380 nom CG2224 Hsp60A RpS15Aa eIF4EHP ZnT77C CG4294 CG5180 MFS10 Rpn7 MED25 CG6454 cyr mTerf3 ArgRS Ptth
nemy Trmt112 CG13380 mdu asRNA:CR44031 bonsai l(2)05287 Hacl CG3817 comm2 Surf4 lncRNA:CR44392 CkIIalpha-i1 Ski6 CG6567 CG43736 dgo l(2)k05819 FBgn0259705 FBgn0029082 CG10283 Gmd trbl lncRNA:CR45425 CG15073
dos nord Rpt2 p120ctn RalGPS Rsbp15 Blos1 Dredd RpLP1 angel E(spl)m7-HLH CG33964 CG1789 CtsK1 CG14882 Rbbp5 Oat Cyp6a9 lbm dmGlut Ns1 CG33774 eIF1 Fis1 CG18004
CaMKI EndoGI mRpS26 CG4880 CG11839 Ipo9 S CG31230 Rpt3R pyd tef mgl Smyd4-1 CG13151 lva Non2 CG12766 CG10898 Sld5 AlaRS-m Xrp1 asRNA:CR45925 spas CG4293 lilli
tamo Aldh-III FBgn0265988 eIF3m CG3008 pad mir-994 CG4882 CG43795 Optix lncRNA:CR46094 CG32107 CG8320 pyd3 CG42697 Tom7 Rh5 CG5455 CTCF Nup93-1 CG3631 msps Thor hts GstO3
CG8360 NetB CG46321 ND-B16.6 CG10584 CG9302 CG34396 por APC10 fra Tgt CG15120 CG9393 CG34136 tRNA:Phe-GAA-1-5 RpS15Ab His2A:CG33865 YME1L pre-mod(mdg4)-Z CG9815 SC35 MED23 Tsf2 Pvf2 CG13197
Lamp1 CG14074 rho-7 Trx2 Ilp6 CG9114 nrv3 Rok CG13531 Exd2 CG6006 Agpat2 sm CG3609 CG2790 ND-B14.5A CG14480 CG5446 cup GstE1 pdm3 Asciz Kank ytr Diap1
Nnp-1 Chrac-16 CG43739 Su(H) eEF1gamma CG16736 CG15347 snRNA:U4atac MED11 Ncoa6 Cnep1r2 tst CG32115 CG13707 Pex14 Klc asRNA:CR44293 Debcl rdo Bet1 CG13001 Cadps CkIalpha Dnz1 tos
CG11357 RpS27 xit Ythdc1 gammaTub37C Det Dbp73D Bap111 ana1 pre-mod(mdg4)-L CG9399 CG10631 RnpS1 mir-4912 MICAL-like Cip4 alpha-Est9 CG17600 Map60 CG7382 tHMG1 CG7737 CG31021 CG42379 CG12773
Art8 Rab6 Rab32 Srp54k tRNA:Tyr-GTA-1-5 FBgn0025683 spir CG6607 Idh3b Dus2 Slip1 LIMK1 CG14411 vis CG14650 Tre1 E(var)3-9 Ids Tes Arl1 CG16868 Fmo-2 CG7879 MCPH1 Vha26
CG3348 Rad23 CG9536 snoRNA:Me28S-C2645b CG11815 Rift cora Bcat Abi CG44838 RhoGEF2 bisc CG4281 lncRNA:CR44966 Zcchc7 Klp10A tweek Irp-1B ND-B15 mdlc bcn92 Incenp Aef1 Vsx2 fax
CG43062 Poxm sug Rlip TBC1D5 CG12288 Flad1 csul CG17574 CG31279 l(2)k01209 tRNA:iMet-CAT-1-4 Su(var)2-HP2 bmm p47 lncRNA:CR45564 CG17734 CG8675 eIF3e CG8915 mthl5 CG4022 Nin CG1271 CG14966
CG33474 Gint3 Map205 RpS3A Ace Kul CG6230 PRAS40 CG31223 shv CG3803 CysRS Ufc1 RpL7 CG7878 wrm1 CG40006 rswl CG2076 bdwf aop CG6683 CG32301 fl(2)d LBR
Rab30 AOX1 Pnn Prp18 CG12091 CG7728 RecQ5 CG6495 Capr fs(1)h cg Septin5 Leash RnrL Blos2 Hrb87F CG33331 Rcd-1 caup dwg PIG-Wa CG1632 CG10340 Oseg1 EndoG
FBgn0260441 CG7706 CG34231 CG10332 snoRNA:Me28S-G3081a RhoGAP1A mir-303 RhoGAPp190 gny CG17721 NTPase CG3662 CG33932 CG31688 cv-c lic CG7272 nwk Ucp4A spi PIG-P CG32536 CG15820 CG16989 Gycbeta100B
Orct2 CG2217 CG13907 CG31689 cno Ns3 Akr1B CG32576 kto RpL5 alpha-Est8 Coq6 FBgn0036998 loj Blos4 wg CR14117 mRpL1 mahe lncRNA:CR44206 CG6191 RpL4 CG7460 CalpC Nf-YC
Rip11 CG5567 pre-mod(mdg4)-N Phm l(2)37Cb CG42391 Pabp2 Gr5a CG34199 fu CG15445 Apc snoRNA:Me18S-U1356a l(2)37Cd Wnk CG3009 mlt spri lncRNA:CR43967 CG12935 Atg16 CG30423 tio GstD3 CG13949
sinu mir-9380 CG11334 tRNA:Phe-GAA-1-4 CG14778 Rfx Root CG13321 lncRNA:CR46204 CG14696 Sgf11 CR33221 CG1703 soti Nxf3 lncRNA:CR44748 msl-1 Chmp1 Shc CG7840 agt otk LSm7 Bub1 CR43670
CG31848 gammaSnap1 mTTF CG1360 CG10151 CG1486 Rpp14a CG16717 CG4951 Ccdc58 senju Srp19 Nf1 La mRpS11 Ect3 Alg12 Ptp52F r-l CG7627 CG8319 CG2852 Rai1 Sf3a1 Fer2LCH
Cyt-b5-r tx mRpL41 fs(2)ltoPP43 CG34288 Ufsp1 CG10927 Pdk1 CG6937 pcm Nct elm Hmbs Herp thoc5 TfIIB mir-4962 CG9132 CG8788 snoRNA:U3:9B His3.3B ptc Vav ReepA RpL6
Roc1a CG5080 CG9581 Snrk Gbeta13F Nep7 CG7332 CG14442 pre-mod(mdg4)-H CG3386 CG5555 CG5776 Tip60 Inx5 sncRNA:641 Skp2 hzg CAH3 CG14893 pre-mod(mdg4)-T CG31800 mRpS35 fs(1)N CG32533 CG13692
CG5973 vari del CG5793 tsr Gpat4 CG42360 CG6015 Pdss2 Su(fu) CG12713 ZnT41F mir-4942 Xrcc2 Bdp1 Clp CG7071 vir Axud1 CG33981 AIMP3 mib1 lncRNA:CR43493 Alms1a fog
omd Alas CG14312 CPT2 Ost48 spel1 CG14647 CG1628 CIAPIN1 CG6726 kra Sirup RhoGEF3 CG5412 bbx CG8314 mei-41 lncRNA:CR44991 cyp33 thoc7 CG10467 r Pka-C1 row CG2712
spoon Polr2F CG3776 mir-318 CG10336 ATP8B Myo28B1 tou dah hebe Pex11ab Trp1 Alg2 beat-Ia CG14645 BNIP3 Vps13B Rnb pasha CG14712 lncRNA:CR44276 CG3860 snRNA:U5:35D snRNA:U1:95Cc CG6659
Abca3 Sgs3 Ccdc85 sra snoRNA:Dek-a Mettl5 asRNA:CR44960 Setd3 Mt2 Fdx2 ClC-b snoRNA:229 TrpRS CG1622 lncRNA:CR44281 CG9426 Cdk8 CG13177 lncRNA:CR45363 Rab18 wdp CG14414 CG42711 CG14292 CG8745
pck Madm NtR COX7A pre-mod(mdg4)-AB gek CG14995 RNF220 BubR1 Nup58 CG8858 DCAF12 vnc Kap3 Hyls1 Chd64 CG9123 CG30440 Fancm Ibf1 Zn72D GstE13 mRpL15 lin ec
Taf3 Nup37 Arp1 CG10413 CycB AGO2 CG42699 CG17219 CG14764 Mnt stv Alg10 CG8441 prtp CG5214 CG8003 nop5 ND-49 CG12325 Polr2D lncRNA:CR43857 CG33679 rhea CG6287 Pgls
snoRNA:Psi18S-1275 CG2924 polybromo IntS9 CG11885 CG9630 PMCA CG12093 MED30 lncRNA:CR45404 mim LanB2 not lncRNA:CR44285 Aptx Manf RpL11 Dcr-2 lncRNA:CR43461 Top1 snoRNA:Or-CD11b CSN6 rho fzy CG9663
Dph4 CG33506 rudhira Parg lncRNA:CR45478 Orp8 Mov10 Septin2 mia Taz mthl1 eIF5B Galphas Pcf11 Ntan1 FBgn0038341 Pus7 CG13751 CG13560 Dgat2 MED19 His-Psi:CR31614 CG11597 Hsc70-5 Ent1
mor SLIRP1 COX8 Zpr1 Cad86C ttk 128up HGTX CG12182 Acbp2 Ir60e CG11279 Rph CRIF CG9775 ATPsynB Grasp65 TTLL12 CG15412 CG15211 chinmo Psi CG13623 CG6294 AdamTS-B
br CG11309 UGP cwo N betaggt-I CG1544 Usp16-45 BORCS7 milt Cipc mthl14 sei krimp Zip99C tRNA:Asp-GTC-1-6 CG5592 Spt20 Sobp zf30C CG8613 CG5664 CG10462 CG7484 CG1227
FBgn0031842 CG10859 Pgant6 CG42374 ab CG2694 mei-218 Naprt tRNA:Arg-ACG-1-3 achi Pef lncRNA:CR45997 lwr Nipsnap His3:CG33866 GstT1 HPS4 Nemp ZIPIC Roe1 Scsalpha2 FBgn0263755 betaTub97EF Lipt2 Lasp
ncd Dph1 ox Alg9 Klp64D PIG-G TppII Ptp61F COX7AL2 CG6805 CG11563 lncRNA:CR46090 CG31678 gce ecd Tcs4 lncRNA:CR43242 Hs6st C3G GLaz PIG-T CG17266 CG42232 CG7741 Rab8
asRNA:CR43786 dor asRNA:CR43723 cue Akap200 CG3894 Atg7 slmb Hsc70-3 Polr2H Su(P) mirr CG9391 CG31717 fok Tdg CG34253 mir-4975 CG16721 dimm lncRNA:CR44339 ringer CG3792 Rbp1 Fib
hyx Hydr2 CG1907 EMRE CG31038 Pp1alpha-96A yellow-f2 Rab19 Uba3 tty Tsr1 Arc2 CG5742 vimar CG6325 CG10254 FBgn0265180 CG5504 Piezo Met snoRNA:U49:66Db unc-119 Apoltp ND-B18 Vps16B
qless CG32264 SMC6 CG1927 CG1116 Pino CG46312 alpha-Man-IIb CG18508 CG1671 Dph5 Ice1 Su(var)3-7 Jon65Ai yuri slgA CG42342 GstE14 FBgn0265185 Gem2 lncRNA:CR43256 Pez Fcp1 Ada2a CG7289
tsh DNAlig4 Lon Tsp3A CG7239 DCTN1-p150 lncRNA:Hsromega bic Coq9 Exo70 udd Sys1 CG42496 snRNA:LU Mes2 Kpc2 mip130 Slimp FBgn0015393 CG12942 Amun Spred CG9921 CG6424 CG7275
Tnpo Rsph1 hfw CG7694 CG32982 Hsf mRpS10 tup RhoGAP15B sd dpr18 Rassf snoRNA:Me28S-U1848 CG5439 FBgn0263740 Pde8 Usp1 LRR CG10053 Spp robls54B fab1 CG11504 Sans CG14671
Fkbp59 CG10005 Liprin-beta CG2794 GlcT CG30484 Mtmr6 RpS7 CG3038 dgt3 snoRNA:Psi18S-1086 Targ2 CG5321 Ttc7 CG15912 Mur11Da CG13344 rempA asRNA:CR44029 asRNA:CR45874 CG5543 cyst Zif Pgant35A CG4957
Cbp20 pns noc FBgn0053199 Tcs5 CG8237 phr CG2765 X11L Eogt Ero1L zfh1 BoYb snoRNA:Me28S-G980 ninaG Zir par-6 CG8420 SuUR CG4611 l(2)k09022 ix CG3529 Snoo Su(var)205
Rcd5 Nubpl Cul5 CG18747 ND-B17 Rbsn-5 Noc1 spen eIF2Bdelta CG4291 lncRNA:CR45181 CG12112 Actbeta lncRNA:CR32027 CG9555 CG10038 Mfe2 CG4210 CG6340 Ipk1 CG5828 CG42535 Pcmt CG30187 CG17855
RpL31 vg CG2218 rpr lncRNA:CR44826 VhaSFD lncRNA:CR44593 CG15019 TTLL5 mRpS6 CG3165 Vps2 ND-B22 CG10947 l(2)34Fd Dronc lncRNA:CR44589 CG2186 lncRNA:CR43911 Zyx scramb2 Ctl2 Pak Flo2 trr
Trf4-2 Reepl1 CG3558 CG5521 CG14130 CG9084 eve CG2617 nebu Cnx99A lili spin RpL34b Pten tRNA:Leu-CAG-1-1 lncRNA:CR15061 CG44088 unk PIG-B Atac1 pho stmA Sas-4 ASPP eEF1alpha2
ben Got2 Sry-beta Sesn CG13631 Myb Nmt CG32817 CG12237 iPLA2-VIA CG4998 CG11658 asRNA:CR44390 RpS11 sli CG42694 eIF4G1 Vha14-1 INPP5E CG14232 dlt l(1)G0289 Srrm1 Prosalpha5 CG9281
sni Cisd2 CG8834 CG42495 Drat CG34345 CG4440 dj-1beta UbcE2H CG4789 CG42331 Vps13 CalpA CG8043 CG4866 solo sbb Hacd2 Sarm CG9360 mRpL2 Galk Polr3C CG31549 Lpin
Galphao CG1840 ATPsyndelta CG31710 Psf1 CG13982 Gale CG14314 SmE CG31337 tRNA:Ala-AGC-2-1 RpLP2 FBgn0265182 Ald1 tal-2A scramb1 bai Rat1 CG34116 Clic CG6654 Nopp140 CG8841 Gel CG10747
